Organism: Xenopus tropicalis
Source: Gene Ontology annotations
Aspect: biological process
Evidence codes: IEA electronic annotation; ISS sequence or structural similarity

Genes annotated directly (5):
- cirbp (cold inducible RNA binding protein): acts upstream of or within, ISS
- pabpc1 (poly(A) binding protein, cytoplasmic 1): acts upstream of or within, IEA
- pabpc1l (poly(A) binding protein, cytoplasmic 1-like): acts upstream of or within, ISS; IEA
- pabpc4 (poly(A) binding protein cytoplasmic 4): acts upstream of or within, IEA
- tent4b (terminal nucleotidyltransferase 4B): acts upstream of or within, IEA

GO term: negative regulation of nuclear-transcribed mRNA poly(A) tail shortening
Any process that decreases the frequency, rate or extent of poly(A) tail shortening of a nuclear-transcribed mRNA. Poly(A) tail shortening is the decrease in length of the poly(A) tail of an mRNA from full length to an oligo(A) length.
Identifier: GO:0060212
Parent terms: is a regulation of nuclear-transcribed mRNA poly(A) tail shortening; is a negative regulation of nuclear-transcribed mRNA catabolic process, deadenylation-dependent decay
Regulates: negatively regulates nuclear-transcribed mRNA poly(A) tail shortening
